Organism: Aspergillus nidulans FGSC A4
Source: Gene Ontology annotations
Aspect: molecular function
Evidence codes: IBA biological aspect of ancestor; IDA direct assay; IEA electronic annotation; ISS sequence or structural similarity

Genes annotated directly (4):
- cut1: enables, IBA; IEA; ISS
- cut2: enables, IDA PMID:16844780; IDA PMID:22238011; IDA PMID:28124733; IBA; 1 more
- cut3: enables, IDA PMID:16844780; IBA; IEA
- cut4: enables, IEA

GO term: cutinase activity
Catalysis of the reaction: cutin + H2O = cutin monomers.
Identifier: GO:0050525
Parent terms: is a carboxylic ester hydrolase activity
